Organism: Homo sapiens
Source: Enrichr library COMPARTMENTS Curated 2025
Set type: proteins located in a subcellular compartment
Resource: https://compartments.jensenlab.org/Search

Genes (17):
COPS2, COPS3, COPS4, COPS5, COPS6, COPS7A, COPS7B, COPS8, COPS9, GPS1, GRAP, GRB2, PLCG1, SEPSECS, SPNS1, TESPA1, THEMIS

Gene set: COP9 SIGNALOSOME
